Organism: Homo sapiens
Source: DisGeNET, all sources
Class: Disease or Syndrome

Score 0.3 or more (36):
- BCS1L (BCS1 ubiquinol-cytochrome c reductase complex chaperone)
- COX10 (cytochrome c oxidase assembly factor heme A:farnesyltransferase COX10)
- COX15 (cytochrome c oxidase assembly factor COX15)
- NDUFA1 (NADH:ubiquinone oxidoreductase subunit A1)
- NDUFA2 (NADH:ubiquinone oxidoreductase subunit A2)
- NDUFA9 (NADH:ubiquinone oxidoreductase subunit A9)
- NDUFA10 (NADH:ubiquinone oxidoreductase subunit A10)
- NDUFS1 (NADH:ubiquinone oxidoreductase core subunit S1)
- NDUFS3 (NADH:ubiquinone oxidoreductase core subunit S3)
- NDUFV1 (NADH:ubiquinone oxidoreductase core subunit V1)
- NDUFS4 (NADH:ubiquinone oxidoreductase subunit S4)
- NDUFS8 (NADH:ubiquinone oxidoreductase core subunit S8)
- NDUFV2 (NADH:ubiquinone oxidoreductase core subunit V2)
- PDHA1 (pyruvate dehydrogenase E1 subunit alpha 1)
- SDHA (succinate dehydrogenase complex flavoprotein subunit A)
- SURF1 (SURF1 cytochrome c oxidase assembly factor)
- SUCLG1 (succinate-CoA ligase GDP/ADP-forming subunit alpha)
- SUCLA2 (succinate-CoA ligase ADP-forming subunit beta)
- SCO2 (synthesis of cytochrome C oxidase 2)
- LRPPRC (leucine rich pentatricopeptide repeat containing)
- FARS2 (phenylalanyl-tRNA synthetase 2, mitochondrial)
- ETHE1 (ETHE1 persulfide dioxygenase)
- UQCRQ (ubiquinol-cytochrome c reductase complex III subunit VII)
- TACO1 (translational activator of cytochrome c oxidase I)
- TTC19 (tetratricopeptide repeat domain 19)
- PTCD3 (pentatricopeptide repeat domain 3)
- FOXRED1 (FAD dependent oxidoreductase domain containing 1)
- IARS2 (isoleucyl-tRNA synthetase 2, mitochondrial)
- NDUFA12 (NADH:ubiquinone oxidoreductase subunit A12)
- NARS2 (asparaginyl-tRNA synthetase 2, mitochondrial)
- SLC19A3 (solute carrier family 19 member 3)
- GFM2 (GTP dependent ribosome recycling factor mitochondrial GFM2)
- GFM1 (G elongation factor mitochondrial 1)
- NDUFS7 (NADH:ubiquinone oxidoreductase core subunit S7)
- PET100 (PET100 cytochrome c oxidase chaperone)
- PET117 (PET117 cytochrome c oxidase chaperone)

Disease: Necrotizing encephalopathy, infantile subacute, of Leigh
UMLS: C2931891
